# PMC9153011-advancesADV2021005360-suppl1.xlsx-DKC1-FDR 0 05 DOWN N 165

Organism: Homo sapiens
Source: Enrichr library Rummagene signatures
Set type: gene sets mined from supplementary tables of open-access papers
Resource: https://rummagene.com/

Labelled down (155):
MPIG6B, PTGS1, NUAK2, CSF2RB, GP9, CLEC18C, ATOH8, ITGA2B, GATA2, LILRA2, TREML1, RNF24, FCGR2A, CLEC18A, F13A1, LTBP1, ALOX12, NEO1, MAML2, MX2, TNRC6B, MX1, CASS4, TECPR2, VIL1,
FHL1, RFPL3, LY6G6F, LYN, BEND2, SIK1, ACTN1, PDE5A, MT-ND1, RFPL1, KAT6A, ABCA1, NIBAN1, TUBA8, ARHGAP25, XPO6, ITGB3, PRKAR2B, IRAG1, TUBB1, GP6, JUP, MXD1, EHD3, ALPK1,
HKDC1, FFAR2, ADAM12, CLEC18B, GP1BA, SUSD6, SPARC, LILRA4, PTCRA, MT-ND2, ASAP1, CMTM5, ZNF185, RFPL2, ELOVL7, NRGN, COL5A3, MT-ND6, ZFP36L1, CXCR2, MYLK, PF4V1, PLB1, LILRA6, GAB4,
MS4A2, CLEC1B, THNSL2, CAVIN2, EIF2S3, GFI1B, SPOCD1, EPHB1, ITGB5, PTAFR, CLU, RFPL4A, AOC1, VWF, NCOA1, GNAZ, CREBBP, TMEM40, KDM6B, LILRA1, FSTL1, SH3TC2, RIPOR2, GAB2, IL1RN,
C4BPA, PFKFB3, MMD, N4BP1, TSPAN9, CTTN, MAP1A, KCNJ15, EIF2S3B, LRG1, BEX3, TLE3, RAB11FIP1, SELP, NFIL3, SH3BGRL2, BMP6, DOCK8, PHLPP1, ABO, CTDSPL, ARHGAP26, PF4, CXCR1, SLC22A4,
NUMB, FRY, MED13L, GP1BB, PGRMC1, GNG11, ACRBP, TMEM154, PCSK6, ESAM, HDC, LILRB2, DIP2B, LILRB1, SEMA4D, SLC7A8, SMAP2, LILRB5, CLDN5, SVIL, SHISA4, ANKRD33B, TMCC1, HIVEP2, LILRA3,
SSH2, RFPL4AL1, KRT23, SEC14L1, ORAI2

Study: PMC9153011
